Gene list: PMC10290283-biol-2022-0622-sm3.pdf-385-CBX2 CBX2
Species: Homo sapiens
Database: Enrichr library Rummagene transcription factors
Study: PMC10290283
Set type: gene sets mined from supplementary tables of open-access papers
Resource: https://rummagene.com/

Genes (34):
CACNB1, CELF2, CRH, DCK, DNAJC28, DNASE1L3, EBF4, FBXO11, FBXO36, FUT2, FUT2BP, GCLC, GRK4, IL10, KLC4, KLK12, MARF1, MRFAP1, MRFAP1L1, NKX3-2, OSBP, PAK1IP1, RPGRIP1L, SH3YL1, SOWAHC,
SPDYE4, TBL2, TPGS2, TRIB3, TRMT10B, TRPV6, WDR35, WNT2B, ZFYVE28
